Gene list: GOBP_POSITIVE_REGULATION_OF_EPITHELIAL_CELL_APOPTOTIC_PROCESS
Species: Homo sapiens
Database: MSigDB 2026.2.Hs, GO biological process
Description: positive regulation of epithelial cell apoptotic process
Exact source: GO:1904037

Members (14):
- CARM1 (coactivator associated arginine methyltransferase 1)
- EIF2S1 (eukaryotic translation initiation factor 2 subunit alpha)
- GSN (gelsolin)
- IL6 (interleukin 6)
- ISL1 (ISL LIM homeobox 1)
- JAK2 (Janus kinase 2)
- MIR4516 (microRNA 4516)
- MIR675 (microRNA 675)
- PIAS4 (protein inhibitor of activated STAT 4)
- PLA2G1B (phospholipase A2 group IB)
- PLA2R1 (phospholipase A2 receptor 1)
- SFRP4 (secreted frizzled related protein 4)
- TIA1 (TIA1 cytotoxic granule associated RNA binding protein)
- USP17L24 (ubiquitin specific peptidase 17 like family member 24)
